# oxidoreductase activity, acting on a sulfur group of donors (GO:0016667)

Organism: Homo sapiens
Source: miEAA, GO Annotations indirect mature

microRNAs (15):
hsa-miR-1-3p, hsa-miR-149-5p, hsa-miR-150-3p, hsa-miR-200a-5p, hsa-miR-200b-5p, hsa-miR-3974, hsa-miR-499a-3p, hsa-miR-499b-3p, hsa-miR-505-3p, hsa-miR-5579-5p, hsa-miR-600, hsa-miR-6814-5p, hsa-miR-6849-3p, hsa-miR-7153-3p, hsa-miR-96-5p
